GO term: mitochondrial manganese ion transmembrane transport
Species: Sus scrofa
Database: Gene Ontology annotations
Description: The process in which a manganese ion is transported across a mitochondrial membrane, into or out of the mitochondrion.
Identifier: GO:1990540
Parent terms: is a manganese ion transmembrane transport
Aspect: biological process
Evidence codes: IEA electronic annotation

Genes annotated directly (1):
- SLC39A8 (solute carrier family 39 member 8): involved in, IEA
